# Bietti crystalline corneoretinal dystrophy

Organism: Xenopus tropicalis
Source: Alliance of Genome Resources disease annotations
Evidence codes: IEA electronic annotation

A retinal degeneration that is characterized by crystals in the cornea, shiny deposits on the retina and progressive atrophy of the retina, choriocapillaris and choroid, has material basis in autosomal recessive inheritance of homozygous or compound heterozygous mutation in the CYP4V2 gene on chromosome 4q35.

Associated genes (2):
- cyp4v2 (cytochrome P450 family 4 subfamily V member 2, gene 1): implicated via orthology, IEA based on CYP4V2 (Hsa), Cyp4v3 (Mmu), cyp-31A2 (Cel), cyp-31A3 (Cel)
- cyp4v2.2 (cytochrome P450 family 4 subfamily V member 2, gene 2): implicated via orthology, IEA based on CYP4V2 (Hsa), Cyp4v3 (Mmu), cyp-31A2 (Cel), cyp-31A3 (Cel)

Identifier: DOID:0050664
Synonyms: BCD; Bietti's crystalline corneoretinal dystrophy; Bietti's crystalline dystrophy; Bietti Crystalline Dystrophy; Bietti Crystalline Retinopathy; Bietti tapetoretinal degeneration with marginal corneal dystrophy
Parent terms: is a corneal dystrophy; is a retinal disease; is a retinal degeneration
